Organism: Gallus gallus
Source: Gene Ontology annotations
Aspect: biological process
Evidence codes: IBA biological aspect of ancestor; IDA direct assay; IEA electronic annotation

Genes annotated directly (8):
- ADCY3 (adenylate cyclase 3): involved in, IEA
- CARTPT (CART prepropeptide): involved in, IEA; IBA
- GCG (glucagon): involved in, IDA PMID:12633888
- GDF15 (growth differentiation factor 15): involved in, IBA
- LEP (leptin): involved in, IDA PMID:14748693; IDA PMID:15907812
- LOC100859819 (cocaine- and amphetamine-regulated transcript protein-like): involved in, IEA; IBA
- MC4R (melanocortin 4 receptor): involved in, IEA
- PPARA (peroxisome proliferator activated receptor alpha): involved in, IEA

Further genes annotated to more specific terms (2):
- MKKS (MKKS centrosomal shuttling protein)
- BBS4 (Bardet-Biedl syndrome 4)

GO term: negative regulation of appetite
Any process that reduces appetite.
Identifier: GO:0032099
Synonyms: down regulation of appetite; down-regulation of appetite; downregulation of appetite
Parent terms: is a negative regulation of response to food; is a regulation of appetite
Child terms with annotated genes: negative regulation of appetite by leptin-mediated signaling pathway (3)
